Organism: Mus musculus
Source: MSigDB 2026.2.Mm, GO molecular function

Members (158):
Osgepl1 Aars1 Pusl1 Prorp Trmt61a Nsun4 Thumpd3 Nsun3 Rprl2 Trmu Tars1 Dtd2 Ftsj1 Trit1 Adar Adat1 Rars2 Dtwd1 Pop4 Adad1 Eprs1 Trmt9b Gars1 Pus1 Trnt1
Trmt5 Farsa Yars2 Iars1 Cdkal1 Qtrt2 Adarb2 B3gntl1 Cdk5rap1 Lrrc47 Vars2 Rpph1 Dars2 Farsb Trmt1l Thumpd2 Rpp25 Rpp40 Pus7 Gtpbp3 Ang4 Pus10 Elac1 Trub2 Ankzf1
Gtdc1 Mtfmt Ang5 Yars1 Rpp21 Alkbh8 Trmt11 Dtd1 Sars1 Tars2 Wars2 Sars2 Tarbp1 Ang Pop7 Sepsecs Fars2 Aars2 Dus4l Ang2 Adad2 Pop1 Mto1 Hars2 Cars2
Trmt2a Alkbh7 Dars1 Lars1 Tsen2 Pus3 Thg1l Trdmt1 Qrsl1 Ptrh2 Rpusd4 Nat10 Trmt10c Hars1 Mars1 Nars2 Nars1 Iars2 Tsen34 Rpp30 Dus2 Pstk Dus3l Dtwd2 Dalrd3
Adarb1 Trmt2b Wars1 Ate1 Etf1 Ang6 Ptrh1 Pop5 Rpp14 Rpusd1 Mars2 Ptrhd1 Rars1 Lcmt2 Elp3 Trmt12 Rpp38 Trmo Cars1 Vars1 Tyw3 Nsun6 Ggt1 Adat2 Trmt10a
Fto Pars2 Qtrt1 Osgep Trpt1 Tyw5 Trmt13 Ears2 Qars1 Elac2 Bcdin3d Dus1l Mettl6 Mrpl58 Trmt44 Gatb Aarsd1 Trmt1 Mettl1 Mettl8 Ggt5 Tars3 Tyw1 Mettl2 Rprl3
Nsun2 Alkbh1 Prorsd1 Trub1 Rpusd2 Trmt10b Lars2 Kars1

Gene set: GOMF_CATALYTIC_ACTIVITY_ACTING_ON_A_TRNA
catalytic activity, acting on a tRNA
Exact source: GO:0140101
